Organism: Homo sapiens
Source: Human Phenotype Ontology gene annotations

Genes with this phenotype in their diseases (3):
- DPH2 (diphthamide biosynthesis 2): developmental delay with short stature, dysmorphic facial features, and sparse hair 2 (OMIM:620062, 1/1)
- NHS (NHS actin remodeling regulator): Nance-Horan syndrome (ORPHA:627, frequent)
- PPP1R13L (protein phosphatase 1 regulatory subunit 13 like): arrhythmogenic cardiomyopathy with variable ectodermal abnormalities (OMIM:620519, 1/1)

Phenotype: Notched primary central incisor
The presence of a V-shaped indentation (notch) in the primary central incisor.
Identifier: HP:0012413
Synonyms: Notched front baby tooth; Notched front deciduous tooth; Notched front primary tooth; Syphilitic primary incisor
Parent terms: is a Abnormal incisor morphology
